Organism: Homo sapiens
Source: Gene Ontology annotations
Aspect: cellular component
Further genes annotated only to more specific terms: 13666
Evidence codes: IDA direct assay; ISS sequence or structural similarity

Genes annotated directly (3):
- BCL2L14 (BCL2 like 14): located in, IDA PMID:11054413
- SLC23A1 (solute carrier family 23 member 1): located in, IDA PMID:15993839
- PRSS41 (serine protease 41): located in, ISS

GO term: intracellular organelle
Organized structure of distinctive morphology and function, occurring within the cell. Includes the nucleus, mitochondria, plastids, vacuoles, vesicles, ribosomes and the cytoskeleton. Excludes the plasma membrane.
Identifier: GO:0043229
Parent terms: is a organelle; part of intracellular anatomical structure
Child terms with annotated genes: extrinsic component of organelle membrane (28); organelle envelope (1292); organelle subcompartment (1634); intracellular membrane-bounded organelle (12483); intracellular membraneless organelle (5863); intracellular organelle lumen (5640)
